Organism: Homo sapiens
Source: Harmonizome dataset HMDB Metabolites of Enzymes
Set type: metabolite
Association: protein-metabolite associations by manual literature curation
Measurement: association by literature curation

Genes (34):
APOA1, APOA4, APOA5, APOB, APOC3, APOE, CD36, CEL, CES1, CETP, CPT1A, CPT1B, CPT2, DGAT1, DGAT2, LIPA, LIPC, LIPE, LIPF, LIPG, LPL, MGLL, MOGAT1, MOGAT2, MOGAT3,
MTTP, P4HB, PLB1, PNLIP, PNLIPRP1, PNLIPRP2, PNPLA3, PNPLA4, SLC27A1

Gene set: TG(20:4(8Z,11Z,14Z,17Z)/16:0/20:4(8Z,11Z,14Z,17Z))
Link: http://www.hmdb.ca/metabolites/HMDB55546
